Organism: Homo sapiens
Source: ChEA3 tissue library, lung
Content: genes co-expressed with the factor in samples of this tissue

Co-expressed genes (300):
SLC3A2, NR0B1, TRIM16, AIFM2, G6PD, SQSTM1, SRXN1, SLC4A2, OSGIN1, TRIM16L, TSSK5P, TKT, HKDC1, SRC, PGD, AARS1, SLC16A13, SOX12, AKR1C3, ME1, GSK3A, GSR, CTDNEP1, AMIGO2, NRCAM,
FAM131C, ATP2A2, TNFRSF10B, RP11-757O6.6, PSAT1, SACK1G, HTR1D, SLC39A14, SCARB1, ENTPD6, PDIA4, LONP1, RHPN2, RBCK1, MAP3K10, ABCC1, KIAA1549, ABCB6, NPIPB7, HYOU1, PRAG1, COASY, SLC45A4, RAB10, ESRRA,
BCAN, CPLX2, SLC1A5, GIT1, SLC7A5, TCEA1P3, CNNM1, TSKU, OR1F1, HSPA5, STRN4, CD99L2, PHKA1, CDC25B, SLC6A6, KCTD15, AKR1B10, RP11-496I2.5, IGFL1P1, KIFC3, ZNF768, RCCD1, KDELR1, UBE2Z, MEGF8,
CNOT3, KRT83, OSGIN2, MGAT4B, SLC35F3, CEBPG, SCAF1, FADS1, INHBB, WNT7B, IQSEC2, REPIN1, YWHAG, PPP2R2C, P4HB, NQO1, NECAB2, ERF, AKT1S1, GCNT3, LRP8, KRT81, RP11-435I10.3, SMOX, KIF3C,
SLC7A11, PCDHAC2, RAB15, VN1R48P, SLC7A1, AHCY, AKR1B10P1, IRAK1, PIR, ARSL, ISOC2, LINC00328-2P, SAMD4B, MBTPS2, ZNF598, PDIA6, PLCD3, LTBR, ATXN7L3, FBXO17, GABRB3, U2AF2, UGDH, LARP1, IER5L,
QSOX2, GCLM, GJD3, TWNK, GLI1, CDR2L, NOMO1, SLC23A2, ABTB2, TLE1, TMEM250, SMYD5, TRAF7, ENTR1, PELP1, MAP7, KIAA0319, ANKRD52, CH17-296N19.1, LGR4, FSCN2, LASP1, MANF, MAPK6, MGAT5B,
ASIC3, RP11-385D13.1, LRRC59, CENPB, AKR1B1, ZNF777, MTHFD2, GPI, XPOT, DHCR7, TDP2, FOXK2, IGFBP1, MISP, SENP3, OCRL, CSGALNACT1, SCD, NPY4R2, LAMA5, PYCR1, PATL1, GPX2, NFE2L1, ATXN2L,
GRIN2D, NPY4R, TRIB3, CIZ1, ZNF865, PVR, DDX54, HSPA9, ABHD4, DHX34, PRMT1, TBX18, PCDHAC1, MYO1E, MID1, IDH1, ZNF787, ANKRD27, FBL, ASPNAT, SMCR8, GCLC, NIPA1, PRKCA, ITGB5,
DDRGK1, PPP6R1, TCEA1, CBX8, GLIS2, AL589743.1, UCHL1, RUSC2, BHLHA15, FA2H, UBE2O, RNF187, SSRP1, PFKP, GRAMD1A, NOMO2, DBNDD1, CLDN15, GNPDA1, IGF1R, PKM, KLC2, RAB3IL1, DNAJC12, SEPHS2,
PRYP1, NALF2, FXR2, CYP4F11, EDA2R, ABCC3, ACTN4, ARHGAP35, SYMPK, HCN2, SLC35B4, CA12, CLPTM1, CLUH, ULK1, ACSL3, FBXL19, POR, FADS2, FBXW10B, SLC10A4, TRIM28, SNORC, SCRIB, DNM1,
MCU, BCL9L, AXIN1, NEK4P2, RPH3AL, EPOP, BAIAP2L2, AAGAB, DHX33, GANAB, MYPOP, MSTO2P, PAK4, CNTN1, PTMS, CLCN7, C5, PANX2, SLC34A3, CYB5B, TNFRSF1A, CBX2, ARHGAP39, UBALD1, SLC27A4,
IARS1, FZD2, NELFB, GOLGA8T, UNC45A, BCL2L1, DNAJB11, POLRMT, HSD17B1P1, SLC33A2, ZCCHC3, RAB35, DPY19L2P5, UCN, BCO1, EEIG1, ABHD12, GCN1, PTDSS2, PRR22, CIC, MGST1, PTGR1, PTPA, GGT8P

Transcription factor: MAFG (MAF bZIP transcription factor G)
